# NONMMUG000404

Organism: Mus musculus
Source: miEAA, NPInter precursor

microRNAs (2):
mmu-mir-34a mmu-mir-375
